Organism: Homo sapiens
Source: DISEASES (Jensen lab), knowledge channel; confidence from 1 to 5

Genes annotated directly (1):
- ACVR1 (activin A receptor type 1): confidence 5, MedlinePlus

Term: ICD10:M61
